Organism: Homo sapiens
Source: Enrichr library lncHUB lncRNA Co-Expression
Set type: genes whose expression correlates most with the named gene across public RNA-seq samples
Resource: https://amp.pharm.mssm.edu/lnchub/

Genes (100):
- A1BG (alpha-1-B glycoprotein)
- AADAC (arylacetamide deacetylase)
- ABCA6 (ATP binding cassette subfamily A member 6)
- ABCB11 (ATP binding cassette subfamily B member 11)
- ABCB4 (ATP binding cassette subfamily B member 4)
- ABCG8 (ATP binding cassette subfamily G member 8)
- ACOX2 (acyl-CoA oxidase 2)
- ACSM5 (acyl-CoA synthetase medium chain family member 5)
- ADH1A (alcohol dehydrogenase 1A (class I), alpha polypeptide)
- ADH1B (alcohol dehydrogenase 1B (class I), beta polypeptide)
- ADH4 (alcohol dehydrogenase 4 (class II), pi polypeptide)
- ADH6 (alcohol dehydrogenase 6 (class V))
- ADHFE1 (alcohol dehydrogenase iron containing 1)
- AGMO (alkylglycerol monooxygenase)
- AGXT (alanine--glyoxylate aminotransferase)
- ALAD (aminolevulinate dehydratase)
- ALDH1L1 (aldehyde dehydrogenase 1 family member L1)
- ANGPTL3 (angiopoietin like 3)
- AOX1 (aldehyde oxidase 1)
- APOA5 (apolipoprotein A5)
- APOC4 (apolipoprotein C4)
- APOH (apolipoprotein H)
- AQP9 (aquaporin 9)
- ASGR1 (asialoglycoprotein receptor 1)
- ASPDH (aspartate dehydrogenase domain containing)
- C4BPB (complement component 4 binding protein beta)
- C6 (complement C6)
- C8A (complement C8 alpha chain)
- CCL16 (C-C motif chemokine ligand 16)
- CDO1 (cysteine dioxygenase type 1)
- CFHR1 (complement factor H related 1)
- CFHR2 (complement factor H related 2)
- CFHR4 (complement factor H related 4)
- CFHR5 (complement factor H related 5)
- CPB2 (carboxypeptidase B2)
- CPN2 (carboxypeptidase N subunit 2)
- CYP27A1 (cytochrome P450 family 27 subfamily A member 1)
- CYP2C8 (cytochrome P450 family 2 subfamily C member 8)
- CYP2C9 (cytochrome P450 family 2 subfamily C member 9)
- CYP3A4 (cytochrome P450 family 3 subfamily A member 4)
- CYP3A43 (cytochrome P450 family 3 subfamily A member 43)
- CYP8B1 (cytochrome P450 family 8 subfamily B member 1)
- DAO (D-amino acid oxidase)
- F11 (coagulation factor XI)
- F12 (coagulation factor XII)
- F13B (coagulation factor XIII B chain)
- F7 (coagulation factor VII)
- F9 (coagulation factor IX)
- FMO3 (flavin containing dimethylaniline monoxygenase 3)
- FMO4 (flavin containing dimethylaniline monoxygenase 4)
- GCKR (glucokinase regulator)
- GPLD1 (glycosylphosphatidylinositol specific phospholipase D1)
- GYS2 (glycogen synthase 2)
- HAO1 (hydroxyacid oxidase 1)
- HJV (hemojuvelin BMP co-receptor)
- HORMAD2 (HORMA domain containing 2)
- HPD (4-hydroxyphenylpyruvate dioxygenase)
- HPX (hemopexin)
- HSD11B1 (hydroxysteroid 11-beta dehydrogenase 1)
- HSD17B6 (hydroxysteroid 17-beta dehydrogenase 6)
- IL27 (interleukin 27)
- ITIH1 (inter-alpha-trypsin inhibitor heavy chain 1)
- ITIH4 (inter-alpha-trypsin inhibitor heavy chain 4)
- KLF15 (KLF transcription factor 15)
- MASP2 (MBL associated serine protease 2)
- MAT1A (methionine adenosyltransferase 1A)
- MBL2 (mannose binding lectin 2)
- NADK2 (NAD kinase 2, mitochondrial)
- NAGS (N-acetylglutamate synthase)
- NR1I3 (nuclear receptor subfamily 1 group I member 3)
- NUDT6 (nudix hydrolase 6)
- OSGIN1 (oxidative stress induced growth inhibitor 1)
- OTC (ornithine transcarbamylase)
- PECR (peroxisomal trans-2-enoyl-CoA reductase)
- PFKFB1 (6-phosphofructo-2-kinase/fructose-2,6-biphosphatase 1)
- PIPOX (pipecolic acid and sarcosine oxidase)
- PLG (plasminogen)
- POLR3GL (RNA polymerase III subunit GL)
- PON1 (paraoxonase 1)
- PROC (protein C, inactivator of coagulation factors Va and VIIIa)
- RBP4 (retinol binding protein 4)
- RGN (regucalcin)
- RGSL1 (regulator of G protein signaling like 1)
- RTP3 (receptor transporter protein 3)
- SARDH (sarcosine dehydrogenase)
- SERPINA10 (serpin family A member 10)
- SERPINC1 (serpin family C member 1)
- SERPIND1 (serpin family D member 1)
- SLC10A1 (solute carrier family 10 member 1)
- SLC13A5 (solute carrier family 13 member 5)
- SLC27A5 (solute carrier family 27 member 5)
- SLC2A2 (solute carrier family 2 member 2)
- SLC30A10 (solute carrier family 30 member 10)
- SLC38A3 (solute carrier family 38 member 3)
- SLCO1B1 (solute carrier organic anion transporter family member 1B1)
- TEX56P (testis expressed 56, pseudogene)
- TFR2 (transferrin receptor 2)
- TTPA (alpha tocopherol transfer protein)
- UGT2B10 (UDP glucuronosyltransferase family 2 member B10)
- UPB1 (beta-ureidopropionase 1)

Gene list: LINC02768
